Organism: Homo sapiens
Source: miEAA, NPInter mature

microRNAs (35):
hsa-miR-661, hsa-miR-4297, hsa-miR-324-3p, hsa-miR-3164, hsa-miR-1250-5p, hsa-miR-762, hsa-miR-2355-5p, hsa-miR-191-3p, hsa-miR-136-3p, hsa-miR-125a-3p, hsa-miR-199a-3p, hsa-miR-98-5p, hsa-miR-185-3p, hsa-miR-17-3p, hsa-miR-9-3p, hsa-miR-765, hsa-miR-4257, hsa-miR-4270, hsa-miR-1228-3p, hsa-miR-1269a, hsa-miR-219a-1-3p, hsa-miR-326, hsa-miR-665, hsa-miR-29c-3p, hsa-miR-3180-3p,
hsa-miR-663b, hsa-miR-4278, hsa-miR-3176, hsa-miR-542-3p, hsa-miR-330-3p, hsa-miR-192-3p, hsa-miR-615-3p, hsa-miR-22-3p, hsa-miR-1913, hsa-miR-3174

microRNA set: LMNA
